# positive regulation of cholangiocyte proliferation (GO:1904056)

Organism: Mus musculus
Source: miEAA, GO Annotations indirect mature

microRNAs (5):
mmu-miR-15a-5p mmu-miR-188-5p mmu-miR-370-3p mmu-miR-666-3p mmu-miR-99b-5p
